# PD189100

Organism: Homo sapiens
Source: Probes & Drugs

Targets (5):
- SCN9A (sodium voltage-gated channel alpha subunit 9): biochemical pActivity 6.03; cellular pActivity 6.03
- FTL (ferritin light chain): biochemical pActivity 5.4
- CAWG_05553: cellular pActivity 5.23
- AMPC: biochemical pActivity 6.0
- SCN5A (sodium voltage-gated channel alpha subunit 5): biochemical pActivity 5.92; cellular pActivity 5.92
